negative regulation of gene expression
Bos taurus, Gene Ontology annotations

Any process that decreases the frequency, rate or extent of gene expression. Gene expression is the process in which a gene's coding sequence is converted into a mature gene product (protein or RNA).

Identifier: GO:0010629
Parent terms: is a regulation of gene expression; is a negative regulation of macromolecule biosynthetic process
Regulates: negatively regulates gene expression
Child terms with annotated genes: negative regulation of cytokine production (131); negative regulation of production of molecular mediator of immune response (11); mRNA catabolic process (96); transposable element silencing (19); post-transcriptional gene silencing (321); negative regulation of translation (79); regulatory ncRNA-mediated gene silencing (363); negative regulation of RNA splicing (13); negative regulation of gene expression, epigenetic (110); mRNA destabilization (55); negative regulation of protein maturation (9); negative regulation of miRNA processing (3); negative regulation of rRNA processing (2); negative regulation of tRNA processing (1)
Aspect: biological process
Further genes annotated only to more specific terms: 740
Evidence codes: IBA biological aspect of ancestor; IDA direct assay; IEA electronic annotation; IMP mutant phenotype; ISS sequence or structural similarity

Genes annotated directly (16):
- MSX1 (msh homeobox 1): acts upstream of, ISS
- SETDB2 (SET domain bifurcated histone lysine methyltransferase 2): involved in, IBA
- PARP10 (poly(ADP-ribose) polymerase family member 10): involved in, IBA; IEA
- SETDB1 (SET domain bifurcated histone lysine methyltransferase 1): involved in, IBA
- PRL (prolactin): involved in, IMP (happens during defense response to bacterium; occurs in mammary gland epithelial cell; has input IL1B) PMID:17988748
- TGFB1 (transforming growth factor beta 1): involved in, IEA; ISS
- PARP9 (poly(ADP-ribose) polymerase family member 9): involved in, IBA; IEA
- HMGB2 (high mobility group box 2): involved in, ISS; IEA
- CCL3 (chemokine (C-C motif) ligand 3): involved in, ISS
- GH1 (growth hormone 1): involved in, IDA (occurs in epithelium of mammary gland) PMID:16698222; IMP (has input IGF1R; happens during lactation) PMID:23462168
- MIR124A-1 (microRNA mir-124a-1): involved in, IDA (has input UniProtKB:A0A3Q1MIU5; occurs in fibroblast of pulmonary artery) PMID:24122720
- MEF2C (myocyte enhancer factor 2C): involved in, ISS
- ID2 (inhibitor of DNA binding 2): involved in, ISS; IEA
- PARP14 (poly(ADP-ribose) polymerase family member 14): involved in, IBA; IEA
- CSN1S1 (casein alpha s1): involved in, IMP (occurs in granulosa cell; has input CASP3; has input CASP9) PMID:24399684
- FABP4 (fatty acid binding protein 4, adipocyte): involved in, IMP (occurs in adipocyte; has input ENSEMBL:ENSBTAG00000019813; has input LEP) PMID:23315880

Genes annotated directly: involved in, IEA (101):
A0AAF6ZDH4 ACE ACVRL1 AKT1 APLN APOE ATP2B4 BMP4 CD28 CD34 CHD4 CILP CITED2 CLDN19 CLDN3 CNOT7 CREB3L1 CRKL DAXX DDRGK1 DGKQ EDN1 EMILIN1 ENG ERP29
ESR1 FBXW7 FERMT1 FGF19 FYN GATA2 GATA4 GATA5 GPER1 HAND2 HBS1L HDAC1 HIF1A HINFP HNRNPK HRAS IFNG IGF1 ITGB8 KDM4A KDR KLF4 LDLR LGMN LRP3
MECP2 MIR320A-1 MIR320A-2 MIR370 MIR541 MORC1 MYCN NKX3-1 NOCT NOTCH1 NOTCH2 NR0B2 OPRD1 PARK7 PICALM PLA2G3 PLAG1 PML POU4F1 PPARG PTBP1 PTH PTPN22 RCOR1 REL
RIDA SAMD7 SFMBT2 SHH SIRT1 SMAD2 SMCR8 SNX12 STAT3 STC2 STOX1 TARDBP TBK1 TLE5 TP53INP1 TRIM6 WNT4 YAP1 YY1 ZC3H12A ZFP36L1 ZFP36L2 ZNF148 ZNF281 ZNF410
ZNF503

Complexes and other annotated entities (8):
- sRNA (ENSBTAG00000051971.1): involved in, IEA
- sRNA (ENSBTAG00000051125.1): involved in, IEA
- sRNA (ENSBTAG00000054854.1): involved in, IEA
- sRNA (ENSBTAG00000048773.1): involved in, IEA
- Bta-Mir-320-P1d_pre stem-loop: involved in, IEA
- sRNA (ENSBTAG00000051476.1): involved in, IEA
- Bta-Mir-541_pre stem-loop: involved in, IEA
- sRNA (ENSBTAG00000054389.1): involved in, IEA
